GO term: ureteric bud formation
Species: Mus musculus
Database: Gene Ontology annotations
Description: The developmental process pertaining to the initial formation of the ureteric bud from the Wolffian duct. This process begins when the bud protrudes from the duct and ends when it is a recognizable bud.
Identifier: GO:0060676
Parent terms: is a mesonephric tubule formation; part of ureteric bud morphogenesis
Aspect: biological process
Evidence codes: IDA direct assay; IMP mutant phenotype

Genes annotated directly (5):
- Gata3 (GATA binding protein 3): involved in, IMP PMID:16319112
- Gdnf (glial cell line derived neurotrophic factor): involved in, IMP PMID:8657307
- Grem1 (gremlin 1, DAN family BMP antagonist): involved in, IDA PMID:17522159
- Hs2st1 (heparan sulfate 2-O-sulfotransferase 1): acts upstream of or within, IMP (results in formation of yolk sac cavity) PMID:9637690
- Nog (noggin): involved in, IDA PMID:17522159
